OMIM Gene-Disease Associations
Organism: Homo sapiens
Source: Harmonizome
Disease- or phenotype-causing gene mutations for heritable human diseases or phenotypes curated from biomedical publications

C4A (?systemic lupus erythematosus, susceptibility to or protection against})
FUT6 (fucosyltransferase 6 deficiency)
JAGN1 (neutropenia, severe congenital, 6, autosomal recessive)
UBE3B (blepharophimosis-ptosis-intellectual disability syndrome)
SLC4A1 ([blood group, froese])
ABCB7 (anemia, sideroblastic, with ataxia)
COL7A1 (toenail dystrophy, isolated)
IBD15 ({inflammatory bowel disease 15})
ADHD6 ({attention deficit-hyperactivity disorder, susceptibility to, 6})
BMIQ3 ([body mass index qtl3])
CAV1 (pulmonary hypertension, primary, 3)
FCGR3A (immunodeficiency 20)
CTSD (ceroid lipofuscinosis, neuronal, 10)
EDAR (ectodermal dysplasia 10a, hypohidrotic/hair/nail type, autosomal dominant)
TNNI3 (cardiomyopathy, dilated, 2a)
HDLCQ5 ([high density lipoprotein cholesterol level qtl 5])
CMD1H (cardiomyopathy, dilated, 1h)
CA8 (cerebellar ataxia and mental retardation with or without quadrupedal locomotion 3)
DLEC1, PPP2R1B, RASSF1 (lung cancer; A respiratory system cancer that is located_in the lung. (Human Disease Ontology, DOID_1324))
MRT33 (mental retardation, autosomal recessive 33)
ABCC8, GCK, INS (diabetes mellitus, permanent neonatal)
HTR1A (periodic fever, menstrual cycle dependent)
PTPRF (?breasts and/or nipples, aplasia or hypoplasia of, 2)
DNMT3B (immunodeficiency-centromeric instability-facial anomalies syndrome 1)
CPS1 (carbamoylphosphate synthetase i deficiency)
HMOX1, SERPINA1 ({pulmonary disease, chronic obstructive, susceptibility to})
SARS2 (hyperuricemia, pulmonary hypertension, renal failure, and alkalosis)
DNM1L (encephalopahty, lethal, due to defective mitochondrial peroxisomal fission)
MYP10 (myopia 10)
SQTL1 ({smoking as a quantitative trait locus 1})
